Organism: Homo sapiens
Source: MSigDB 2026.2.Hs, Human Phenotype Ontology

Members (6):
- KCTD1 (potassium channel tetramerization domain containing 1)
- LRP5 (LDL receptor related protein 5)
- LRP6 (LDL receptor related protein 6)
- PRR12 (proline rich 12)
- SHH (sonic hedgehog signaling molecule)
- ZBTB20 (zinc finger and BTB domain containing 20)

Set: HP_TORUS_PALATINUS
Torus palatinus. A bony protrusion present on the midline of the hard palate. [https://orcid.org/0009-0006-4530-3154]
Exact source: HP:0100789
